Cell type: Follicular Dendritic Cell, lymph node
Species: Homo sapiens
Database: Human Reference Atlas ASCT+B tables
Located in: Primary Follicle; Light Zone
Organ: lymph node
References: Allen CD, Cyster JG. Follicular dendritic cell networks of primary follicles and germinal centers: phenotype and function. Semin Immunol. 2008 Feb;201:14-25. https://doi.org/10.1016/j.smim.2007.12.001. Epub 2008 Feb 7. PMID: 18261920; PMCID: PMC236679; https://doi.org/10.1016/j.smim.2007.12.001; Marsee DK, Pinkus GS, Hornick JL. Podoplanin D2-40 is a highly effective marker of follicular dendritic cells. Appl Immunohistochem Mol Morphol. 2009 Mar;172:102-7. https://doi.org/10.1097/PAI.0b013e318183a8e2. PMID: 18838918.; https://doi.org/10.1097/PAI.0b013e318183a8e2; Link A, Hardie DL, Favre S, Britschgi MR, Adams DH, Sixt M, Cyster JG, Buckley CD, Luther SA. Association of T-zone reticular networks and conduits with ectopic lymphoid tissues in mice and humans. Am J Pathol. 2011 Apr;1784:1662-75. https://doi.org/10.1016/j.ajpath.2010.12.039. PMID: 21435450; PMCID: PMC3070229.

Gene markers (7):
- CR2 (complement C3d receptor 2)
- FCGRB
- FCER2A
- MADCAM1 (mucosal vascular addressin cell adhesion molecule 1)
- CXCL13 (C-X-C motif chemokine ligand 13)
- VCAM1 (vascular cell adhesion molecule 1)
- MFGE8 (milk fat globule EGF and factor V/VIII domain containing)

Protein markers (10):
- ICAM-1
- Podoplanin+
- HLA-DR+
- VCAM-1+
- CD21+
- CD35+
- ICAM-1+
- CXCL13+
- CD23+
- CD32+
